Organism: Homo sapiens
Source: Harmonizome dataset GDSC Cell Line Gene Expression Profiles
Set type: cell line
Association: gene-cell line associations by differential expression of gene across cell lines
Measurement: gene expression by microarray

High expression (255):
MSL3, GZMK, LRRTM4, B3GNT2, CD226, GPR15, MS4A1, IFNA2, CASP1, IKZF2, SERPINB10, IKZF3, CR2, IGHV1-69, LILRB1, MRPL39, STX11, NUBP1, DNAH17, AKAP5, TREML2, CD53, IPCEF1, NCR2, MFN1,
HLA-DMB, SLC12A6, KLRD1, TBXT, CLDND1, PTPN22, IL12RB2, ADAMDEC1, ATP8B3, GLE1, SETX, MCPH1, SMC2, DSC1, GRM3, TRGV5, RAB8B, GVINP1, ICOS, INTS7, HNRNPC, DNASE1L3, CR1, SLC6A1, RNF19A,
P2RY10, LALBA, GPR63, KCND2, IL12A, GYPE, STK4, LIN7A, IL16, ENTPD1, LNPEP, HLA-DRB4, CLEC1A, OAS2, SPAG1, CPOX, HLA-DOB, HLA-DOA, HLA-DQB1, IL18R1, CLEC7A, EHMT1, FOXN1, CENPE, GC,
HLA-DRB6, PDCD1LG2, MOB1A, MDFIC, GUCY1B1, GMNN, XRCC4, TM6SF1, BFSP2, SPCS3, MAT2B, TAF4B, BUB1, ADPRH, CD48, NPR3, CD80, LARP7, HSPA4L, FCGR2C, LCP1, CCL4, SLAMF1, SAMSN1, NRIP2,
DRP2, TUT4, BATF, ATP6V0A2, ETS1, GPR183, FCMR, BLNK, NOAZFP, FCGR2B, XPO4, SMU1, CTSS, BUB3, CWF19L1, EIF2S3, UBA6, TLK1, HS2ST1, NFKB1, PIK3CG, HLA-DQA1, NABP1, BANK1, PPID,
HBD, TLR6, JAK2, ZCCHC10, ARHGAP25, PILRA, AMBN, ZNF318, TFEC, MS4A4A, HERC5, IFIT3, UGT2B17, GZMA, IL10, H4C6, ZNF157, ZFC3H1, TANK, SP140, MALT1, IRF8, FCER2, SCYL3, BTK,
CEPT1, CCDC28A, IFI44L, TNFSF14, CYP7B1, CNR2, HLA-DMA, DLGAP5, DNAH7, TLR7, MRPS14, NME8, NCBP1, FKBP6, IL21R, GPR65, CENPC, NCAPG, HLA-DRA, APOBEC3G, PPEF1, PMAIP1, KCNMB2, CD300A, PLK4,
STAP1, EBI3, KIF18A, CKS2, LY9, CD40, BUB1B, MED28, STK38L, NSUN3, CYLD, TEC, TIMM10B, TLR1, ITIH1, SUV39H2, BCAS1, CNTRL, SLAMF7, GIMAP6, GIT2, DTX2P1-UPK3BP1-PMS2P11, TNFRSF4, ENPP4, VAMP1,
UVRAG, MEF2C, KIF3A, SLC6A4, FGD2, CHI3L2, PDE6D, CYP19A1, NUP155, CDK5R1, ZBTB32, LYZL6, ERAP2, CDH9, TWSG1, LHCGR, CCDC88C, IGLV6-57, EGFL6, LMAN1, ISG20, IDH3A, CASP10, RAB30, RORB,
PIEZO2, HSPE1, SNRNP40, CAB39L, FHL5, ATP8A1, RFC1, PIK3C3, RAD51B, PIK3CA, TDRD7, GPALPP1, NDUFB3, DENND2D, IL2RB, GLO1, SKAP1, ZNF674, BCL2, SP4, ADAM28, SH2D2A, HLA-DRB1, WSB2, BMAL2,
PASK, MANEA, TRIM14, KRT84, H2AC4

Low expression (169):
GABARAP, MGC12488, PLSCR3, RUSC1, MAPK7, SH3GL1, SCAND1, NR2F6, RGL2, E4F1, DES, DALRD3, TIMM22, ABHD5, CTDSPL, SCAP, TSC2, ASB6, SLC26A4, ARFGAP1, GPRASP3, TFE3, KLC2, TMEM127, SCGB2A2,
TLN2, RIN1, FLT4, SH3BP4, POLH, PHF14, BCL2L1, RFNG, DVL2, GPR39, TSNAX, SVIL, SMARCA1, ERGIC3, SHARPIN, PSD3, SLC24A1, FOXO3, BPHL, FOXD2, FAM89B, ZNF408, FARS2, RANBP3, GNAQ,
TRPC5, ATP6V1D, NUAK1, SORBS3, SOX13, YIPF3, RNF126P1, DNM1, CIRBP, LCMT1, GP5, DHX30, ITSN1, LTBP3, LAMP1, YWHAE, CHD3, ADI1, HOOK2, PRSS23, CA12, MAN1B1, TEAD3, RPRD2, GLB1L,
EPHB4, AQP1, TLE1, GABRB2, WASL, SETD4, RBM3, ZFP37, SULT2B1, SACK1E, PGRMC2, GNAT1, STUB1, WWC2, RAB5A, IKBKG, ESR1, NCKIPSD, ZZEF1, GLT8D1, FGL1, ROGDI, UCKL1, TAX1BP3, VHL,
DRD1, CUX1, MFGE8, SSX3, RAMP1, MAP6D1, NBPF10, CEND1, RPS6KA6, TOM1, SLC12A4, SPRED2, HSPBP1, HRAS, G6PC3, ZNF668, GPS2, MYT1, BCAM, FGF18, SLC7A9, RAC3, ALDH1L1, RANBP9, SRGAP2,
TPRA1, SREBF1, STK39, TGFA, CHPF, MPP2, CORO1B, ADGRA2, OS9, PIAS3, RIN2, WDR82, SCN1A, SCAMP3, PRPF40A, PLD3, EXOC7, RAD54L2, TRIOBP, TMUB2, RAB26, TAF6, IFT22, VPS52, USP22,
RAB5C, WFDC2, ANKMY2, ITGB1, PPFIA1, CCN1, CTNS, DIXDC1, GALNS, TGFB1I1, NR2F1, MAP4, ATP6AP1, WIZ, PGAP3, RNF39, OSBPL10, CLUH, DEXI

Gene set: ARH-77
Human plasma cell leukemia cell line, established from the peripheral blood of a 33-year-old woman with IgG plasma cell leukemia; cell line is widely used as model for multiple myeloma/plasma cell leukemia, but cells are clearly EBV+ indicating that ARH-77 might be rather a normal B-lymphoblastoid cell line than a tumor cell line. (BRENDA Tissue and Enzyme Source Ontology, BTO_0002992)
